# Tissue resident memory T(TRM) cell, Undefined, Basal cell carcinoma

Organism: Homo sapiens
Source: CellMarker 2.0
Tissue: Undefined
Condition: Basal cell carcinoma

Marker genes (2):
- CXCR6 (C-X-C motif chemokine receptor 6): experiment (PMID 31359002)
- ITGAE (integrin subunit alpha E): experiment (PMID 31359002)

Papers: Clonal replacement of tumor-specific T cells following PD-1 blockade. Nature medicine 2019 (PMID 31359002)
